HOP-92 cell
Homo sapiens, Enrichr library Tissue Protein Expression from ProteomicsDB

Set type: proteins with high abundance in a cell line or tissue by mass spectrometry
Resource: https://www.proteomicsdb.org/

Genes (301):
ABCA1, ABCA12, ABCG5, ABHD15, ACSL5, ACSM3, ADCY3, ADGRV1, AGBL1, AKAP5, ALG9, ALPK1, AMIGO2, ANKRD12, ANKRD30A, ANXA2P2, APH1A, APPBP2, AQP6, ARHGAP12, ARHGEF16, ARMCX4, ATP6V1C2, ATP8A2, BEGAIN,
BLK, BLTP2, BRI3, BRPF3, BTG3, C14orf119, C1orf105, C1orf94, C2orf72, C5orf52, CACNA1H, CASP8AP2, CCDC126, CCDC154, CCM2, CD69, CDC42EP4, CDCA4, CDK5RAP1, CDKN2B, CELSR1, CEP135, CFAP54, CHD6, CHPF2,
CIBAR1, CIC, CKLF, CLCNKB, CLEC11A, CNIH3, COL17A1, CPA4, CPNE8, CST7, CTNNA3, CUX2, DCC, DCUN1D4, DICER1, DISC1, DLK1, DNAH17, DNAI1, DNAJB3P, DNAJC30, DNASE1L3, DROSHA, EBF2, EFNB1,
EHD3, ELOVL6, ENTPD6, EPHA6, EPOP, ERCC6, EREG, EXT1, FAM120AOS, FAM162B, FAM184A, FAM9B, FAS, FAT2, FBXO15, FIGN, FRMD4B, FYRD1, GABPB2, GAP43, GARRE1, GBA1, GBP5, GDF9, GLMP,
GPC6, GPR132, GPR22, GRB10, HDAC9, HEG1, HFE, HMMR, HSD3B7, HTRA4, IFNGR2, IGSF1, IGSF10, IL12B, IL17RA, IL31, INHBE, INTS6L, IQCF3, JAKMIP1, JHY, JMJD1C, KAT2A, KCNIP2, KCNIP4,
KCNQ5, KDM6B, KIF16B, KIF1C, KPRP, KRT20, LHFPL2, LIAS, LIPE, LIPT2, LMTK2, LRP10, LRRC53, LRRC56, MAGEA10, MAGEL2, MAP3K8, MAP6, MAP9, MB21D2, MBNL2, METTL8, MIIP, MINDY4B, MOBP,
MORC1, MORC4, MRAS, MTMR7, MUC19, MYF6, NDST2, NEFH, NFKBIZ, NINJ1, NLK, NMT2, NOXO1, NR4A2, NRSN2, NUS1, NUSAP1, OSMR, OSR2, OTOA, OTOP2, OTUD4, OXNAD1, PABPC4L, PACC1,
PAM, PAPPA, PARPBP, PCDHB14, PCDHGB5, PDSS1, PFN3, PGR, PHYHIP, PIGW, PLAU, PLCZ1, PLD1, PLPP3, PLXNA2, PLXNA3, PNPLA4, PNRC1, POTEKP, PPIP5K1, PRDM2, PRELID3B, PRG4, PRKCB, PRSS33,
PSD2, PTEN, PTF1A, PTPRB, PTPRE, PTRH1, PWWP2B, RAPGEFL1, RASSF1, RBMXL2, RERE, RET, REV3L, RHOBTB3, RIPOR2, RNF149, RNF17, ROR1, RPGRIP1, RPUSD3, RRAD, RYR3, SCAP, SCN11A, SCNN1B,
SDHAF3, SEC16B, SEMA4C, SERPINB2, SETD2, SHC4, SHQ1, SIPA1L3, SLC19A2, SLC25A26, SLC25A38, SLC35D3, SLC37A2, SLC37A3, SLC38A5, SLC43A3, SLC7A6, SLC9A6, SLCO2A1, SLFN14, SMUG1, SNX13, SORCS2, SOST, SOWAHC,
SOX9, SRARP, STAU2, STC2, STEAP2, STK17A, STMN3, STOX2, STRC, SUSD5, TAF1L, TBCCD1, TDP1, TFB1M, TG, TGFA, TIMM17A, TINF2, TLR2, TLR8, TMEM17, TMEM50A, TMEM50B, TMPPE, TMPRSS11E,
TNFAIP3, TNFRSF10B, TNRC18, TPCN1, TRPM5, TRPV6, TTC7A, TTK, TTLL1, UPK3BL1, URGCP, VAMP4, VCAM1, XYLT2, ZFTRAF1, ZKSCAN4, ZNF148, ZNF219, ZNF222, ZNF233, ZNF41, ZNF43, ZNF473, ZNF595, ZNFX1,
ZSWIM9
